response to lipopolysaccharide
Danio rerio, Gene Ontology annotations

Any process that results in a change in state or activity of an organism (in terms of movement, secretion, enzyme production, gene expression, etc.) as a result of a lipopolysaccharide stimulus; lipopolysaccharide is a major component of the cell wall of gram-negative bacteria.

Identifier: GO:0032496
Synonyms: response to LPS
Parent terms: is a response to molecule of bacterial origin; is a response to lipid; is a response to oxygen-containing compound
Child terms with annotated genes: detection of lipopolysaccharide (3); cellular response to lipopolysaccharide (16)
Aspect: biological process
Evidence codes: IBA biological aspect of ancestor; IDA direct assay; IMP mutant phenotype; ISS sequence or structural similarity

Genes annotated directly (13):
- cd248a (CD248 molecule, endosialin a): acts upstream of or within, IMP PMID:36119065
- cd248b (CD248 molecule, endosialin b): acts upstream of or within, IMP PMID:36119065
- cxcl11.8 (C-X-C motif chemokine ligand 11, tandem duplicate 8): acts upstream of or within, IDA PMID:19381848
- gpr84 (G protein-coupled receptor 84): acts upstream of or within, IDA PMID:24704214
- il10 (interleukin 10): acts upstream of or within, IDA PMID:16202237
- il12a (interleukin 12a): acts upstream of or within, IDA PMID:19201835
- il1b (interleukin 1, beta): acts upstream of or within, IDA PMID:17442590; IDA PMID:19201835
- lta (lymphotoxin alpha (TNF superfamily, member 1)): acts upstream of or within, IDA PMID:19201835
- ly96 (lymphocyte antigen 96): acts upstream of or within, IMP PMID:33472906
- ly97.2 (lymphocyte antigen 97, tandem duplicate 2): acts upstream of or within, IDA PMID:27071517
- nos1 (nitric oxide synthase 1 (neuronal)): involved in, IBA
- otud5a (OTU deubiquitinase 5a): involved in, ISS
- ripk3 (receptor-interacting serine-threonine kinase 3): acts upstream of or within, IMP PMID:35220408

Further genes annotated to more specific terms (16):
- acod1 (aconitate decarboxylase 1)
- cxcl8a (C-X-C motif chemokine ligand 8a)
- cxcl8b.1 (C-X-C motif chemokine ligand 8b, tandem duplicate 1)
- il17c (interleukin 17c)
- il17d (interleukin 17d)
- irak1 (interleukin 1 receptor associated kinase 1)
- irak3 (interleukin 1 receptor associated kinase 3)
- ldlra (low density lipoprotein receptor a)
- psmb9a (proteasome 20S subunit beta 9a)
- shpk (sedoheptulokinase)
- tet1 (tet methylcytosine dioxygenase 1)
- tet3 (tet methylcytosine dioxygenase 3)
- tlr4al (toll-like receptor 4a, like)
- tlr4ba (toll-like receptor 4b, duplicate a)
- tlr4bb (toll-like receptor 4b, duplicate b)
- traf6 (TNF receptor-associated factor 6)
